Organism: Homo sapiens
Source: miEAA, GO Annotations indirect mature

microRNAs (1):
hsa-miR-183-5p

microRNA set: negative regulation of plasma cell differentiation (GO:1900099)
